Organism: Homo sapiens
Source: Probes & Drugs

Targets (5):
- ALDH1A1 (aldehyde dehydrogenase 1 family member A1): biochemical pActivity 4.55
- KDM4E (lysine demethylase 4E): biochemical pActivity 4.45
- L3MBTL1 (L3MBTL histone methyl-lysine binding protein 1): biochemical pActivity 4.4
- MAPT (microtubule associated protein tau): biochemical pActivity 4.75
- RORC (RAR related orphan receptor C): biochemical pActivity 4.45

Compound: WAY-608306
